# SAM complex

Organism: Aspergillus nidulans FGSC A4
Source: Gene Ontology annotations
Aspect: cellular component
Evidence codes: IBA biological aspect of ancestor; IEA electronic annotation

A large complex of the mitochondrial outer membrane that mediates sorting of some imported proteins to the outer membrane and their assembly in the membrane; functions after import of incoming proteins by the mitochondrial outer membrane translocase complex.

Genes annotated directly (4):
- mdmB (protein mdmB): part of, IBA
- ANIA_03803 (glutathione S-transferase family protein): part of, IBA; IEA
- sam50 (SAM complex subunit SAM50): part of, IBA
- ANIA_00657 (putative mitochondrial outer membrane protein (Sam35)): part of, IBA

Identifier: GO:0001401
Synonyms: mitochondrial sorting and assembly machinery complex; TOB complex
Parent terms: is a mitochondrial outer membrane translocase complex
